Organism: Saccharomyces cerevisiae S288C
Source: Saccharomyces Genome Database phenotype annotations

Genes whose perturbation gives this phenotype (1):
- UMP1 (Ump1p): overexpression, classical genetics PMID:16337885

Phenotype: resistance to chemicals: increased (4-hydroxynon-2-enal)
Parent terms: is a resistance to chemicals: increased
